Organism: Rattus norvegicus
Source: Gene Ontology annotations
Aspect: molecular function
Evidence codes: IEA electronic annotation; ISO sequence orthology; ISS sequence or structural similarity

Genes annotated directly (1):
- Adh5 (alcohol dehydrogenase 5 (class III), chi polypeptide): enables, ISS; IEA; ISO

GO term: S-(hydroxymethyl)glutathione dehydrogenase (NADP+) activity
Catalysis of the reaction: S-(hydroxymethyl)glutathione + NADP+ = S-formylglutathione + NADPH + H+.
Identifier: GO:0106321
Parent terms: is a S-(hydroxymethyl)glutathione dehydrogenase [NAD(P)+] activity
